# PMC5414291-13045 2017 472 MOESM1 ESM.docx-1-NFE2 NFE2

Organism: Homo sapiens
Source: Enrichr library Rummagene transcription factors
Set type: gene sets mined from supplementary tables of open-access papers
Resource: https://rummagene.com/

Genes (17):
NFKB2, NFKBIA, NOTCH2, NOTCH3, NPM1, NRAS, NTRK1, NXF1, PARP3, PDE4C, PIAS1, PIAS2, PIAS3, PIAS4, PIK3AP1, PIK3C2A, PIK3C2B

Study: PMC5414291
